autosomal recessive nonsyndromic deafness 49
Rattus norvegicus, Rat Genome Database disease ontology annotations

An autosomal recessive nonsyndromic deafness that is characterized by prelingual onset with moderate to profound, stable hearing loss and has material basis in mutation in the MARVELD2 gene on chromosome 5q13.

Identifier: DOID:0110506
Synonyms: autosomal recessive deafness 49; AUTOSOMAL RECESSIVE NONSYNDROMIC HEARING LOSS 49; DFNB49; MARVELD2-RELATED CONDITION; MARVELD2-RELATED DISORDERS; neurosensory deafness, autosomal recessive 49
Parent terms: is a autosomal recessive nonsyndromic deafness
Evidence codes: ISO sequence orthology; ISS sequence or structural similarity

Genes annotated directly (1):
- Marveld2 (MARVEL domain containing 2): ISO from CTD; ISO from OMIM; ISO from ClinVar PMID:16199547; 1 more
